Organism: Drosophila melanogaster
Source: FlyBase phenotype annotations (phenotypic class, or the anatomical structure affected)

Genes whose perturbation gives this phenotype (1):
- LanA (Laminin A): LanA<9-32> (embryonic stage) PMID:7781902

Phenotype: muscle cell of abdominal 1 ventral oblique muscle 4
Any muscle cell (FBbt:00005074) that is part of some abdominal 1 ventral oblique muscle 4 (FBbt:00058489).
Identifier: FBbt:00000668
Synonyms: A1 VO4 cell
Parent terms: is a muscle cell of ventral oblique muscle 4; part of abdominal 1 ventral oblique muscle 4
